Intervertebral disc disorder
Homo sapiens, DisGeNET, curated associations

UMLS: C0158252
Class: Disease or Syndrome

Associated genes (6):
- COL9A2 (collagen type IX alpha 2 chain): score 0.55; GENOMICS_ENGLAND, UNIPROT; 3 papers
- COL9A3 (collagen type IX alpha 3 chain): score 0.55; CTD, GENOMICS_ENGLAND; 0 papers
- COL11A1 (collagen type XI alpha 1 chain): score 0.51; CTD, GENOMICS_ENGLAND; 1 papers
- THBS2 (thrombospondin 2): score 0.31; CTD; 0 papers
- CILP (cartilage intermediate layer protein): score 0.31; CTD; 0 papers
- ASPN (asporin): score 0.31; CTD; 0 papers
